# Protein Serine Kinase Activity (GO:0106310)

Organism: Homo sapiens
Source: Enrichr library GO Molecular Function 2026
Set type: genes annotated to a Gene Ontology molecular function
Resource: http://www.geneontology.org/

Genes (26):
PRKCD, PRKD1, SRPK1, PKN2, PIK3CG, PLK1, PRKACA, PRKG2, TTBK1, SRPK2, RIPK4, CAMK2G, DYRK1A, TBK1, GSK3B, STK11, MAST3, AKT1, MAPK1, PINK1, MARK2, PIK3CB, PRKD2, SIK2, MAPK3,
CSNK1D
